# PRKCQ (protein kinase C theta)

Organism: Homo sapiens
Source: KEA3, STRING.bind library
Content: physical partners from STRING

Interacting proteins (25):
- MAP3K7 (mitogen-activated protein kinase kinase kinase 7)
- CARD11 (caspase recruitment domain family member 11)
- CDC42 (cell division cycle 42)
- PDPK1 (3-phosphoinositide dependent protein kinase 1)
- RAC2 (Rac family small GTPase 2)
- PLCB3 (phospholipase C beta 3)
- TAB1 (TGF-beta activated kinase 1 (MAP3K7) binding protein 1)
- TAB3 (TGF-beta activated kinase 1 (MAP3K7) binding protein 3)
- RAC1 (Rac family small GTPase 1)
- RHOC (ras homolog family member C)
- RAC3 (Rac family small GTPase 3)
- RHOB (ras homolog family member B)
- GNAZ (G protein subunit alpha z)
- BCL10 (BCL10 immune signaling adaptor)
- TAB2 (TGF-beta activated kinase 1 (MAP3K7) binding protein 2)
- GLRX3 (glutaredoxin 3)
- PRKCA (protein kinase C alpha)
- MALT1 (MALT1 paracaspase)
- PRKCB (protein kinase C beta)
- PRKCG (protein kinase C gamma)
- FLNA (filamin A)
- STK39 (serine/threonine kinase 39)
- TRAF6 (TNF receptor associated factor 6)
- RHOA (ras homolog family member A)
- PRKCD (protein kinase C delta)
